# PPM1K

Organism: Homo sapiens
Source: miEAA, NPInter mature

microRNAs (76):
hsa-miR-1258, hsa-miR-1272, hsa-miR-1276, hsa-miR-1282, hsa-miR-1302, hsa-miR-130b-3p, hsa-miR-140-3p, hsa-miR-141-3p, hsa-miR-149-3p, hsa-miR-153-3p, hsa-miR-15a-3p, hsa-miR-15b-3p, hsa-miR-16-1-3p, hsa-miR-181c-3p, hsa-miR-1827, hsa-miR-183-3p, hsa-miR-187-3p, hsa-miR-188-3p, hsa-miR-195-3p, hsa-miR-199a-3p, hsa-miR-199b-3p, hsa-miR-200a-3p, hsa-miR-203a-3p, hsa-miR-204-5p, hsa-miR-211-5p,
hsa-miR-27a-3p, hsa-miR-27b-3p, hsa-miR-299-3p, hsa-miR-31-3p, hsa-miR-3121-3p, hsa-miR-3129-5p, hsa-miR-3138, hsa-miR-3163, hsa-miR-3174, hsa-miR-32-3p, hsa-miR-330-3p, hsa-miR-338-3p, hsa-miR-342-3p, hsa-miR-367-3p, hsa-miR-376c-3p, hsa-miR-377-3p, hsa-miR-379-3p, hsa-miR-382-3p, hsa-miR-410-3p, hsa-miR-411-3p, hsa-miR-424-3p, hsa-miR-425-3p, hsa-miR-4257, hsa-miR-4277, hsa-miR-4287,
hsa-miR-452-3p, hsa-miR-466, hsa-miR-495-3p, hsa-miR-497-3p, hsa-miR-508-3p, hsa-miR-513a-3p, hsa-miR-519e-3p, hsa-miR-548u, hsa-miR-548x-3p, hsa-miR-550a-5p, hsa-miR-556-3p, hsa-miR-579-3p, hsa-miR-590-3p, hsa-miR-606, hsa-miR-618, hsa-miR-623, hsa-miR-656-3p, hsa-miR-664a-3p, hsa-miR-6838-5p, hsa-miR-7-1-3p, hsa-miR-7-2-3p, hsa-miR-769-3p, hsa-miR-892b, hsa-miR-921, hsa-miR-941,
hsa-miR-98-5p
